METTL14 (methyltransferase 14, N6-adenosine-methyltransferase non-catalytic subunit)
Homo sapiens, ChIP-Atlas target genes

Method: ChIP-seq peaks within 1 kb of the transcription start site, averaged over public experiments; at most 1,000 genes are listed

Genes ranked by mean peak score (1000):
FAM227B, DTWD1, NPAS4, PSMD6, KMT2A, IQSEC3, HTR5A, CPLX2, TOP3B, POLR2J3, BRWD1, NCOA3, STX16, ATAD2, SSBP2, DPY19L4, GBA1, SMARCD2, UNK, GET4, XKR7, MRPL40, HIRA, MTF2, USP32,
PFDN4, RBBP5, ZNF217, ZNF212, AP4E1, EIF2D, HSPA1B, RAB37, KMT2C, TRMT2A, RANBP1, NDUFS7, SPPL2A, TSEN15, FRA10AC1, ARFGEF2, SCRIB, HIPK1, PRKAB2, CHD1L, OR8G2P, ZNF398, UBE2L3, OPA1, LZTR1,
H4C11, GABPB1, PRAME, YTHDF2, DSTYK, REPIN1, PEX3, MARCHF7, ADAT2, GP1BB, BARHL1, TRIM37, MKRN2, APPBP2, TEX14, RAD51C, H4C12, DCLRE1B, AP4B1, ANKRD40, SSBP1, KMT2D, PRRC2A, AGK, SACK1A,
NBN, KLHL12, HSPA1L, HSPA1A, NUP214, ATR, RTL10, GNB1L, N4BP3, OTUD7B, THEM4, RPS7, ACSF3, NUF2, LRRC37A3, WTAP, SOD2, ZNF341, TRIP4, DYNLT2, ERMARD, STX18, TACO1, MED18, PXT1,
KCTD20, RAD54L2, MAP1LC3B2, DGCR8, TDP2, ACOT13, FAM133B, SEC22B, NUP107, ARL8B, UCHL5, RO60, USP8, PARD6B, TMEM242, KMT5B, VWA7, NOTCH2NLA, SLC25A40, DBF4, EZH2, ZMYND8, TRDMT1, PPM1D, WASL,
SCG3, XTBD1, ARPP19, HNRNPH1, CLTC, FZD1, SRRT, CBLL1, SIRT1, NRAS, LAMTOR5, KAT6A, TRPM7, TMEM168, NOTCH2NLC, DGCR6L, MAPK1, GTF2H2C_2, ACBD6, DCAF10, BCAP29, ZNF76, STMP1, SPNS1, BCAS4,
ANK1, KDM3A, NDUFC2-KCTD14, NDUFC2, KEAP1, H4C15, H4C14, DRAP1, C11orf68, DRG2, COMMD2, LAMP1, ARRDC3, ZC3H6, TOR1AIP1, SRRM3, ATP2C1, LSM2, MRPL48, RNF6, ZER1, DUS1L, AP3S2, IFT56, TRIB3,
BHLHE40, THAP7, PLEKHM3, BNIP3L, ABHD16A, TOMM20, RBM33, SCAND3, RCOR3, GTF2H2, HES1, BMS1, USP3, CYP51A1, SLC24A1, INTS14, WASHC2C, DMXL2, NOTCH2, VPS28, KANSL3, SENP1, RNF19A, PFKM, ZBTB45,
VIRMA, GREB1, ZNF425, DDX1, PPP6R1, KDSR, FAM3C, CD55, CCDC71L, DMTF1, SLC39A13, RBM28, INTS5, DDX59, GTPBP10, ESYT2, CCDC97, ATXN7L2, FEM1B, CPSF1, HUS1, TPK1, GTF2H2C, SNX3, BRIP1,
GTF2IRD2B, CRBN, TAL1, USP15, NAPEPLD, CCDC88A, BTNL10P, MRPS18C, HELQ, PHF19, NAMPT, GTF2H4, SNAP29, PI4KA, TPD52L1, INTS12, GSTCD, SNAP25, CHPT1, TIMM23, HEMGN, MYL12B, SLC44A1, SCNM1, LYSMD1,
UTP3, POFUT1, PLAGL2, MDM4, MRPL1, MRPL16, NR1H3, GORASP2, ACP2, PAFAH2, GABPB2, FLOT1, CCNI, ZNF609, XRRA1, TMEM41A, SPCS2, PCYT1A, DMAP1, CALM1, C1orf53, ZMPSTE24, SPHK2, RPL18, MARCHF8,
THAP12, GVQW3, CYREN, H4C8, SMG8, SMG7, RRP15, NMNAT1, LZIC, HEATR6, MYL12A, NBPF1, DYNLRB2, MAN2C1, ATP5MF-PTCD1, ATP5MF, H4C3, RHEB, DNAJC2, VWA8, SLC39A3, LEO1, PCBP2, LRATD2, MAZ,
LMNB1, HMGB1, BRPF1, TMEM68, TGS1, CPPED1, MAD2L1BP, KDM1A, HNRNPF, B4GALT7, VPS29, SEC13, RAD9B, ANKRD36C, TRIM46, S100Z, PAXIP1, KRTCAP2, SLC3A2, EIF1AD, BANF1, ADPRS, ZNF595, NFE2L2, NOXA1,
EPRS1, ZSCAN12, MAPKAPK5, TSPAN10, POLR3G, NPLOC4, MBLAC2, TSLIG3B, RNFT1, EIF4A2, AURKAIP1, DNAJC11, CCNL1, ZNF770, ARHGEF1, HBP1, WDR70, RIF1, CLCN7, LSM5, SRRM2, SCAF8, GRHL2, ZNF408, ZNF282,
ARHGAP1, CTNNB1, SF3A3, NSFL1C, HSPE1-MOB4, HSPE1, HSPD1, ZFP1, C3orf86P, PAXBP1, PARG, IRF2BPL, ZC3HC1, POLR2J, GET1-SH3BGR, GET1, WWOX, ST7L, RPS29, CAPZA1, WDR74, STAT6, TBC1D19, KCNH2, AARS2,
ELAPOR2, COQ2, CALM2, TSC1, SLC33A2, GFI1B, EBAG9, DPP8, DNAJB12, ZCCHC4, TRRAP, PSMD3, TRIM33, ZNG1E, CCDC59, ZC3H15, GTF3C5, ATL3, DUS4L-BCAP29, DUS4L, COG5, RBL1, LNPEP, MED23, HNRNPUL1,
CCNT2, PAK2, MRPS33, ZNF391, AFF4, TMED1, ZNF106, PRDX1, SRSF9, MRPS16, DYNLL1, INTS4, SYPL1, PIGBOS1, PIGB, DHRS13, RSL24D1, SIKE1, CALB1, CADPS, RBBP8NL, HNRNPL, NDUFAF1, NDUFAB1, PRXL2B,
MTHFD2L, LYSMD2, UQCC6, SNX17, RAB18, PDE1C, NBEAL2, EIF2B4, C17orf75, ZNF783, ADARB1, PICALM, LRP12, MYL6B, CACNG3, VARS1, NAPG, MRPL44, TMEM222, RNF115, RINT1, POLR3C, NFAT5, COLEC11, NUCKS1,
FAM178B, TMPPE, SLC35E2A, NFE2, GLB1, TRNAU1AP, TPBGL, PTP4A2, NSG2, TPH2, PPP4R3B, MAT2A, HLTF, ATF3, SKIDA1, TRIB1, SDE2, KMT2E, GLRA1, FKBP5, NCBP3, CSDE1, COX5A, BAG6, TMEM65,
SVOP, DDX18, CUL1, LSG1, IMMP2L, PMS2, BOD1L1, ANKRD36, AIMP2, HSPB1, CIPC, USPL1, SNRPC, POT1, USP48, SDSL, NOTCH2NLB, MICU1, NRF1, SPATA9, RHOBTB3, TESMIN, RPL37, INO80C, ZBTB37,
REXO4, MRPL21, KIF22, IGHMBP2, FAF1, SNRPD1, CHMP6, WDR36, ARID1A, SELENOT, PTCD1, MKRN3, GARS1, EDC4, CPSF4, CMTR1, ATF6, VPS26C, ICAM2, KIF21A, C18orf21, ACACB, PET117, NELFB, KAT14,
GSTA4, ZNF518A, TMBIM4, GMFB, CPNE4, SLC33A1, VPS13B, NME1-NME2, NME1, MYH7B, METTL9, MAPK1IP1L, GSS, ZNF692, SEPSECS, RPS20, RALB, KIF2A, SLC27A2, SFT2D3, GEMIN5, XRN1, PRPF18, FAM228B, TATDN1,
NDUFB9, GPANK1, DDX41, CSNK2B, RAB12, NADK2, HNRNPD, COPS6, DDIT4, CCNC, ALKBH3, ST7, SART1, PALS1, FBXO4, BIRC6, ATXN7, NTSR2, HEMK2, MITD1, H3C15, H3C14, BAZ1B, MBNL1, DCP1A,
CCAR2, PPIP5K2, METTL18, GIN1, DNAJC9, FIRRM, AVPI1, TPR, TBC1D13, SLC25A13, ODR4, NFKBIA, DYNC2I1, SF3B1, INO80D, AFG1L, PTDSS1, MTERF3, GPSM2, XPOT, RBSN, CMIP, PRMT6, LRFN4, LDAH,
BTBD1, TMOD3, RBM25, MAN2A2, LYSMD3, BNIP1, SAYSD1, CAPZA2, WASHC5, TRAM1, RPS12, NSMCE2, NUDT4, AP1G1, ZFP62, TEFM, TCHP, HMGCL, USP30, PRELID3A, ASAH1, ZNF74, UCP2, TMOD2, TATDN3,
RCOR1, NSL1, AP3B1, TRIM59, TDG, GALNT11, MARCHF11, HECTD1, ARPC1A, ZNF786, UBE3B, FBXW2, COA6, BAZ2B, ABCF2, TM4SF19, SIL1, SEMA4B, MYO5A, TRPC4AP, LATS1, CSTF1, CHAMP1, AURKA, STAT3,
PIP4P2, PGK1, XPO5, VARS2, TMEM181, POLH, MRPL45, JUND, RTEL1, PHAX, EXOSC6, EMC4, CELF6, ARK2N, RPS26, MEMO1, COX20, SEZ6, SBNO1, RNF14, MTLN, HPCA, ETFDH, C4orf46, ALG10,
SH3BGR, LCA5L, GTF3C3, ZSCAN9, ZKSCAN2, SIRT5, SF3B6, MYO5C, H4C4, CCNG2, ST6GAL1, HBS1L, APH1A, PDE8A, TNPO3, EFTUD2, DNAAF19, ZNF185, KRR1, HINT3, SLX9, ZNG1C, SMG5, DEK, TMEM267,
CNIH1, TOMM40, PPP1R8, NKAP, EMC8, COX4I1, ZSCAN25, ZNF3, NSA2, HNRNPA3, GFM2, FANCD2, CLCN3, TMEM64, TMT1A, KCNB1, CSTPP1, ZNF862, TIGD6, SIRT4, SELENOH, NADK, HMGXB3, MTREX, LARP1B,
DHX29, SLBP, POMZP3, COX16, TBC1D5, PDCD6IP, FBH1, DHX16, CYP24A1, SECISBP2L, COMMD1, THOC3, SRSF7, PPM1E, PLS1, GOLGA3, CZIB, KLHL20, GYPB, ZNF280D, RNF139, NEUROD4, TFAM, RANBP3, MRFAP1L1,
AAAS, UROD, SAR1B, PPIL2, MRPS15, HECTD3, FCHSD2, COPS4, VPS45, SNAP47, SMARCE1, PPP5D1P, OR2AT4, JMJD4, ITGB1BP1, CPSF3, CALM3, SEMA3C, SMIM14, RABEP1, PMPCB, PHIP, DHPS, ZNF197, TRPC7,
RBM48, PEX1, H2BC4, ELOVL6, BAX, SNRPD3, ICA1, GUCD1, FASTK, CUL7, COMT, TDRD7, SMAD5, RNF166, NDUFS4, HEXA, CTU2, SFSWAP, PKD2L2, MAP3K4, IL18RAP, DNAJB2, CEP63, C8orf76, RIMOC1,
ANAPC13, RAD50, PRSS27, MYADM, COA7, ACP5, SAC3D1, STAT1, PRKAR2B, NRDE2, GGCX, RASEF, MOB4, HNRNPU, ELF2, CCNT1, UBE2K, SETDB1, TMEM69, MTHFS, MRPL15, HIVEP1, XIAP, ANP32B, PLK1,
PCMT1, CREBZF, DBF4B, LYPLAL1, ZNF510, SEC11A, H4C5, ODAD1, HAX1, FOXJ3, DNAJC16, CCDC91, ZBTB40, PCBP1, CHRNB2, USP39, SNRPB, GCLM, FBXO22, AFF1, STAT2, PDSS2, NR2C1, CCT4, ERLIN2,
SLC35A4, RB1CC1, MTIF2, CCDC7, C2orf42, ATP5MC2, APBB3, AFTPH, SPTA1, SFPQ, LIN9, KLHL27, GPATCH1, DRAM1, ZC3H11A, SMC4, RAB5A, IFT80, GOLGA4, EFHB, SLC44A2, SCGN, SAMSN1, BAIAP2, SMIM12,
SLC35B2, SH2B1, PPP6C, PLEKHG4, ZNF335, YTHDC1, RUVBL1, MEF2A, EEFSEC, CLVS1, BPTF, ATAD5, TBL1X, STX4, NUP54, LUC7L2, FGF12, DR1, CDK12, SCAF11, NDFIP1, MED15, KCTD18, CFAP107, ADNP,
UNC50, PLD3, COA5, C19orf47, BRF2, AIG1, TVP23B, TTC3, SLC30A6, SASS6, PIGP, CRKL, TTC6, DYNLT4, SNRPB2, FOXA1, BTBD19, ZNF572, TFAP4, SCRT1, GP6, DRC8, SCAND1, PUS7, NDUFS3,
NDUFB2, KBTBD4, FMC1-LUC7L2, FMC1, PSMD7, PAIP1, NMI, KHDRBS1, EXOSC9, CTCF, PSMF1, PPP1R12C, MEAF6, LSM14B, GNPDA1, DDIT3, TXNDC9, TMEM138, SMIM30, SERPINB1, PCBD2, NUDT9, JUN, EIF5B, CYB561A3,
CDK11A, CCAR1, BMI1, PPP3CB, NAT10, COMMD4, CCDC174, NFKBIZ, MAN1A2, LOC100289561, GPR158, BRIX1, U2SURP, SLC25A51, MTMR9, LOC100287896, LIPT2, CLDN12, ZSCAN30, TPD52, RNF130, PITHD1, HARBI1, CDC73, ATG13,
ZNF627, MKRN1, RBM22, ORC5, METTL2B, COQ5, CEP350, INTS15, SEM1, COXFA4, KLLN, HMGN1, BMP7, ATXN7L3B, VILL, TIMM9, PREX1, PFDN1, KIAA0586, TCF12, MRPL39, MARCHF2, GNB2, FUT1, RHBDD3
